# alpha-N-acetylneuraminyl-2,3-beta-galactosyl-1,3-N-acetyl-galactosaminide 6-alpha-sialyltransferase activity

Organism: Homo sapiens
Source: Gene Ontology annotations
Aspect: molecular function
Evidence codes: IEA electronic annotation; TAS traceable author statement

Catalysis of the reaction: alpha-N-acetylneuraminyl-(2->3)-beta-D-galactosyl-(1->3)-N-acetyl-D-galactosaminyl-R + CMP-N-acetyl-beta-neuraminate = alpha-N-acetylneuraminyl-(2->3)-beta-D-galactosyl-(1->3)-[N-acetyl-alpha-neuraminyl-(2->6)]-N-acetyl-D-galactosaminyl-R + CMP.

Genes annotated directly (4):
- ST6GALNAC3 (ST6 N-acetylgalactosaminide alpha-2,6-sialyltransferase 3): enables, IEA
- ST6GALNAC4 (ST6 N-acetylgalactosaminide alpha-2,6-sialyltransferase 4): enables, TAS; IEA
- ST6GALNAC5 (ST6 N-acetylgalactosaminide alpha-2,6-sialyltransferase 5): enables, IEA
- ST6GALNAC6 (ST6 N-acetylgalactosaminide alpha-2,6-sialyltransferase 6): enables, IEA

Identifier: GO:0047290
Synonyms: (alpha-N-acetylneuraminyl-2,3-beta-galactosyl-1,3)-N-acetylgalactosaminide alpha-2,6-sialyltransferase activity
Parent terms: is a sialyltransferase activity
